Phenotype: long tail
Species: Mus musculus
Database: Mouse Genome Informatics, Mammalian Phenotype annotations of single-gene genotypes
Description: increased length of tail relative to average of a given reference population
Identifier: MP:0002758
Synonyms: increased tail length
Parent terms: is a abnormal tail length

Genes whose perturbation gives this phenotype (4):
- Hmga2 (high mobility group AT-hook 2): Hmga2<pg>/Hmga2<pg> PMID:14794889
- Npr3 (natriuretic peptide receptor 3): Npr3<tm1Unc>/Npr3<tm1Unc> PMID:10377427; Npr3<m1Btlr>/Npr3<m1Btlr>
- Fgfr3 (fibroblast growth factor receptor 3): Fgfr3<tm1Wei>/Fgfr3<tm1Wei> PMID:10200283; Fgfr3<tm1Led>/Fgfr3<tm1Led> PMID:8601314; Fgfr3<tm2Schl>/Fgfr3<tm2Schl> PMID:17360456
- Hoxb13 (homeobox B13): Hoxb13<tm2Mrc>/Hoxb13<tm2Mrc> PMID:12679105; Hoxb13<tm1Mrc>/Hoxb13<tm1Mrc> PMID:12679105; Hoxb13<tm3Mrc>/Hoxb13<tm3Mrc> PMID:12679105; 1 more
